Organism: Bos taurus
Source: Gene Ontology annotations
Aspect: biological process
Evidence codes: IBA biological aspect of ancestor; ISS sequence or structural similarity

Genes annotated directly (2):
- CD320 (CD320 molecule): involved in, ISS
- TNFRSF13C (TNF receptor superfamily member 13C): involved in, IBA

GO term: B cell costimulation
The process of providing, via surface-bound receptor-ligand pairs, a second, antigen-independent, signal in addition to that provided by the B cell receptor to augment B cell activation.
Identifier: GO:0031296
Synonyms: B cell co-stimulation; B lymphocyte co-stimulation; B lymphocyte costimulation; B-cell co-stimulation; B-cell costimulation; B-lymphocyte co-stimulation
Parent terms: is a lymphocyte costimulation; is a positive regulation of B cell activation
